Phenotype: alpha-heterochromatin
Species: Drosophila melanogaster
Database: FlyBase phenotype annotations (phenotypic class, or the anatomical structure affected)

Genes whose perturbation gives this phenotype (1):
- SuUR (Suppressor of Under-Replication): SuUR<ES> PMID:9636184
